microRNA set: cellular homeostasis
Species: Homo sapiens
Database: miEAA, miRPathDB GO Biological process mature

microRNAs (19):
- hsa-miR-9-5p
- hsa-miR-451a
- hsa-miR-6716-3p
- hsa-miR-494-3p
- hsa-miR-34a-5p
- hsa-miR-29b-3p
- hsa-miR-153-3p
- hsa-miR-4670-5p
- hsa-miR-203a-3p
- hsa-miR-4278
- hsa-miR-196b-5p
- hsa-miR-206
- hsa-miR-130a-3p
- hsa-miR-585-3p
- hsa-miR-126-3p
- hsa-miR-339-3p
- hsa-miR-365a-3p
- hsa-miR-1-3p
- hsa-miR-22-3p
